# Small face

Organism: Homo sapiens
Source: DisGeNET, all sources
Class: Finding

Score 0.1 to 0.3 (10):
- DDX11 (DEAD/H-box helicase 11)
- FGFR3 (fibroblast growth factor receptor 3)
- FLNA (filamin A)
- GHR (growth hormone receptor)
- INSR (insulin receptor)
- SOX9 (SRY-box transcription factor 9)
- CHST3 (carbohydrate sulfotransferase 3)
- TBR1 (T-box brain transcription factor 1)
- B4GALT7 (beta-1,4-galactosyltransferase 7)
- B3GAT3 (beta-1,3-glucuronyltransferase 3)

UMLS: C1855538
